microRNA set: noradrenergic neuron fate commitment (GO:0003359)
Species: Homo sapiens
Database: miEAA, GO Annotations indirect mature

microRNAs (18):
- hsa-miR-4659b-3p
- hsa-miR-6809-3p
- hsa-miR-7110-3p
- hsa-let-7i-5p
- hsa-miR-4753-3p
- hsa-miR-4768-5p
- hsa-miR-6873-3p
- hsa-miR-627-3p
- hsa-miR-942-5p
- hsa-miR-6817-3p
- hsa-miR-4778-3p
- hsa-miR-6875-3p
- hsa-miR-513a-3p
- hsa-miR-513c-3p
- hsa-miR-130b-5p
- hsa-miR-6833-3p
- hsa-miR-3606-3p
- hsa-miR-4659a-3p
